# 17-beta hydroxysteroid dehydrogenase 3 deficiency

Organism: Mus musculus
Source: Rat Genome Database disease ontology annotations
Evidence codes: IAGP association of genotype and phenotype; ISO sequence orthology

A pseudohermaphroditism characterized by undermasculinization in males including hypoplastic-to-normal internal genitalia with female external genitalia and the absence of a prostate, impaired testicular synthesis of testosterone resulting in insufficient formation of dihydrotestosterone during fetal development and resulting in pseudohermaphroditism in males that has material basis in homozygous or compound heterozygous mutation of the HSD17B3 gene on chromosome 9q22.

Genes annotated directly (2):
- Col5a1 (collagen, type V, alpha 1): ISO from ClinVar PMID:25326637
- Hsd17b3 (hydroxysteroid (17-beta) dehydrogenase 3): IAGP from MouseDO; ISO from OMIM; ISO from CTD PMID:25526675

Further genes annotated to more specific terms (2):
Glb1, Hsd17b4

Identifier: DOID:0112248
Synonyms: 17-alpha ketosteroid reductase deficiency of testis; 17-beta-hydroxysteroid dehydrogenase deficiency; 17-Beta Hydroxysteroid Dehydrogenase III Deficiency; 17-Hydroxysteroid Dehydrogenase Deficiency; 17-ketoreductase deficiency; 17-ketosteroidreductase deficiency
Parent terms: is a autosomal recessive disease; is a gynecomastia; is a steroid inherited metabolic disorder; is a pseudohermaphroditism; is a 46, XY Disorders of Sex Development
Child terms with annotated genes: D-bifunctional protein deficiency (2)
